SLC35F5
Homo sapiens, miEAA, NPInter mature

microRNAs (68):
- hsa-miR-1197
- hsa-miR-130a-3p
- hsa-miR-130b-3p
- hsa-miR-141-3p
- hsa-miR-142-3p
- hsa-miR-146a-3p
- hsa-miR-146b-5p
- hsa-miR-151a-3p
- hsa-miR-155-3p
- hsa-miR-15b-5p
- hsa-miR-16-1-3p
- hsa-miR-184
- hsa-miR-185-3p
- hsa-miR-195-3p
- hsa-miR-196b-3p
- hsa-miR-19b-1-5p
- hsa-miR-200a-5p
- hsa-miR-200b-5p
- hsa-miR-200c-3p
- hsa-miR-212-5p
- hsa-miR-219a-5p
- hsa-miR-223-3p
- hsa-miR-27b-3p
- hsa-miR-28-3p
- hsa-miR-296-3p
- hsa-miR-299-3p
- hsa-miR-301a-3p
- hsa-miR-301b-3p
- hsa-miR-326
- hsa-miR-330-3p
- hsa-miR-342-3p
- hsa-miR-3666
- hsa-miR-369-3p
- hsa-miR-374a-3p
- hsa-miR-374b-3p
- hsa-miR-376a-3p
- hsa-miR-376b-3p
- hsa-miR-378a-5p
- hsa-miR-378b
- hsa-miR-378c
- hsa-miR-378d
- hsa-miR-378e
- hsa-miR-378f
- hsa-miR-378h
- hsa-miR-378i
- hsa-miR-382-5p
- hsa-miR-410-3p
- hsa-miR-422a
- hsa-miR-424-5p
- hsa-miR-429
- hsa-miR-4295
- hsa-miR-4306
- hsa-miR-433-3p
- hsa-miR-4458
- hsa-miR-4500
- hsa-miR-452-3p
- hsa-miR-454-3p
- hsa-miR-4644
- hsa-miR-4676-3p
- hsa-miR-4782-5p
- hsa-miR-488-3p
- hsa-miR-497-3p
- hsa-miR-503-3p
- hsa-miR-506-3p
- hsa-miR-668-3p
- hsa-miR-6835-3p
- hsa-miR-7153-5p
- hsa-miR-892c-3p
